# muscle cell fate specification

Organism: Macaca mulatta
Source: Gene Ontology annotations
Aspect: biological process
Evidence codes: IBA biological aspect of ancestor

The process in which a cell becomes capable of differentiating autonomously into a muscle cell in an environment that is neutral with respect to the developmental pathway; upon specification, the cell fate can be reversed.

Genes annotated directly (1):
- MYL2 (myosin light chain 2): involved in, IBA

Identifier: GO:0042694
Parent terms: is a cell fate specification; part of muscle cell fate commitment
